Gene set: metanephric nephron epithelium development
Species: Homo sapiens
Database: Harmonizome dataset GO Biological Process Annotations 2015
Description: The process whose specific outcome is the progression of the metanephric nephron epithelium over time, from its formation to the mature structure. An epithelium is a tissue that covers the internal or external surfaces of an anatomical structure. The metanephric nephron epithelium is a tissue that covers the surface of a nephron in the metanephros. (Gene Ontology, GO_0072243)
Link: http://amigo.geneontology.org/amigo/term/GO:0072243
Set type: biological process

Genes (12):
PKD2, UMOD, PAX8, POU3F3, CALB1, PAX2, PDGFB, AQP1, ACAT1, OSR1, WNT7B, PKD1
